Organism: Aspergillus nidulans FGSC A4
Source: Gene Ontology annotations
Aspect: biological process
Evidence codes: IMP mutant phenotype

Genes annotated directly (3):
- ANIA_08842 (protein mid1): acts upstream of or within, IMP PMID:23071589
- cch1 (calcium channel protein CCH1): acts upstream of or within, IMP PMID:23071589
- pkcA (protein kinase C pkcA): acts upstream of or within, IMP PMID:17406869

Further genes annotated to more specific terms (3):
csmA, csmB, myoA

GO term: unidimensional cell growth
The process in which a cell irreversibly increases in size in one [spatial] dimension or along one axis, resulting in the morphogenesis of the cell.
Identifier: GO:0009826
Synonyms: cell growth along one axis; cell growth in one dimension; cell morphogenesis by unidimensional growth; polar cell growth; polarized cell growth
Parent terms: is a cell morphogenesis; is a cell growth; is a developmental growth involved in morphogenesis
Child terms with annotated genes: cell tip growth (3)
